# peptidyl-threonine modification (GO:0018210)

Organism: Danio rerio
Source: FishEnrichr library GO Biological Process 2018
Set type: genes annotated to a Gene Ontology biological process

Genes (14):
bsk146, camkvb, pnck, camk1db, camkva, unm_sa1261, camk1a, si:ch211-183d21, camkvl, nlk2, camk1b, camk1ga, camk1da, camk1gb
